Relations of Homo sapiens CER1 in MSigDB transcription factor motif sets, through Pathway Commons

CER1 has its expression controlled by CDX2; CEBPD; CUX1; FOXA1; MECOM; MYOD1; NR3C1; SOX9; TCF3; ZEB1.